Organism: Homo sapiens
Source: GenCC gene-disease validity submissions

Genes (1):
- NCAPG2 (non-SMC condensin II complex subunit G2): limited (autosomal recessive, Ambry Genetics); limited (autosomal recessive, ClinGen) PMID:30609410; limited (autosomal recessive, Illumina) PMID:30609410; limited (unknown, Labcorp Genetics (formerly Invitae)) PMID:24013099; 2 more

Disease: Khan-Khan-Katsanis syndrome
Identifier: MONDO:0032764
